Organism: Sus scrofa
Source: Gene Ontology annotations
Aspect: molecular function
Evidence codes: IEA electronic annotation

Genes annotated directly (1):
- ALDH7A1: enables, IEA

GO term: L-aminoadipate-semialdehyde dehydrogenase [NAD(P)+] activity
Catalysis of the reaction: (S)-2-amino-6-oxohexanoate + NAD(P)+ + H2O = L-2-aminoadipate + NAD(P)H + 2 H+.
Identifier: GO:0004043
Synonyms: L-aminoadipate-semialdehyde dehydrogenase activity
Parent terms: is a aldehyde dehydrogenase [NAD(P)+] activity
